Transcription factor: Runx2 (runt related transcription factor 2) (part 4 of 4)
Species: Mus musculus
Database: TFLink, small- and large-scale evidence

Targets, continued:
Adgrg5, Adam32, Pop5, Ocm, Atp6v1h, Ebf2, E4f1, Vps4b, Fbxo10, Ephx2, Ecel1, Pdss1, Actr5, Foxq1, Nbea, Hhex, Ahdc1, C130050O18Rik, Or8s5, Ncoa4, Kbtbd7, Mapre3, Sfpq, Ppp4r1, Ublcp1,
Tbl1xr1, Abca8b, Phyhipl, Vmn1r200, Nfkb1, Cxcr3, Uap1, Tnfaip8, Rfc3, Ppip5k2, Lin52, Pla2g4a, Atosa, Kdm3b, Tgfb3, Klc1, Gm5444, Map3k20, Zfand2b, Mrpl30, Zfp119b, Prim2, Gpr20, Slc25a44, Doc2b,
Ggta1, Dcn, Eif1, Sfxn2, Rtraf, Ccdc117, Snapc3, Ciao1, Sla, Septin6, Psme1, Ranbp3l, En1, Snrk, Rnf185, S100a5, Ripor2, Tm9sf4, Serpina3g, Mrps24, Ppp2r2d, Bod1l, Syt17, Pccb, Plekha3,
Lamb2, Ikzf3, Cul7, Mrps10, Axl, Wnk2, Cpt1a, Psmg1, Slco1b2, Bax, Dot1l, Mis18a, Zfp944, Bmal1, Pbdc1, Rhbdd1, Fam53a, Rabac1, Tmem141, Tnfsf12, BC029722, Rbbp6, Syp, Vdr, Alas1,
Ifrd2, Hs3st6, Snrnp48, Abhd3, Pla2r1, Speer4e2, Col27a1, Prkx, Dym, Mdp1, Six2, Calcoco1, Dusp13, Csnk2b, Rnf113a1, Zgpat, Spring1, Kifc3, Myadm, Rims4, Traj31, Slfn5, Hdhd2, Nr2c1, Gpn3,
Rnf187, Or4d10b, Ccdc172, Ppic, Cimap3, Zfp667, Psmc6, Elavl2, Ogg1, Inka1, Cep70, Phf10, Phka2, Gng11, Abcc8, Spart, Spink2, Csnk2a2, Rap1b, Cyp4f16, Cdc14a, Chac2, Rnf213, Rasa4, Lamc2,
Pcnx3, Tars3, Stimate, Ankrd6, Clec2l, Ppef1, Gna15, Ifitm7, Sdcbp2, Hint1, Prdm5, Rhoh, Nt5c3b, Dock9, Zfp316, Oit3, S100a2, Tmem176a, Ap2a1, Elp4, Sugt1, Fhip2b, Lsg1, Nf1, Chfr,
Vwa2, Odad3, Gm10428, Comtd1, Timp3, Llph, C2cd2, Fhl2, Ndufs8, Abhd16b, Apool, Dync1li2, Atcay, Mrrf, Mndal, Rspry1, Gpc1, Stau2, Tst, C5ar2, Sstr3, Esco1, Il6st, Actr1a, Cox5a,
Pcolce2, Duxf4, Zfp563, Ly6k, Taf8, Emg1, Capn3, Sh2b2, Rwdd3, Rab8b, Zcchc17, Abraxas2, Clec1a, Agps, Dcaf7, Peli1, Ywhaz, Smc3, Nme1, Or13j1, Reck, Atp6v1a, Aff1, Sirt4, Ccnk,
Zfp318, Isg20l2, Ggt1, 1110004F10Rik, Rnf144b, Nucb2, Zfp442, Cdkl5, Ccdc3, Oxld1, Cyp11b2, Endod1, Trmt2b, Lingo2, Mtx2, Dusp6, Rpl21, Mideas, Asxl2, Dnai4, Guca2b, Vmn1r89, Amdhd2, Farsb, Icam2,
Wapl, H2ac12, Dhx32, Inpp5b, Phtf1, 4930522L14Rik, Coa5, Ppp2r2a, Kcnk13, Tmem210, Galnt9, Hfe, Ndufa9, Pibf1, Chit1, Lyar, Nfatc3, Trip11, Glis1, Nop14, Zfp592, Runx1t1, Efl1, Mysm1, Vsnl1,
Ap3m1, Atp13a4, Retreg2, Gnpda1, Ptp4a3, Rnf125, Dus3l, Nms, Dlx6, Tra2a, Arl10, Slit1, Dhdh, Tox4, Cyld, Rdx, Tmbim1, Atg16l2, Prkrip1, Rubcn, Vhl, Hspa1l, Actn4, Bhlhe40, Prpf3,
Atp9b, Rpl9, Cyrib, Hdgfl3, Dact1, Rpl18a, Stk32c, Tm4sf1, Ifit3, Pik3cb, Ogdh, Eml3, Srpra, Psmb1, Lig4, Rmdn1, Itpka, Abca1, Slc1a4, Dnajc15, Mpv17, Ooep, Mki67, Atp6v1f, Ift122,
Kiaa1522, Bend7, Polm, Kifc1, Mrgpra9, Tnfaip1, Atp2a2, Dnai2, Bend3, Gm13278, Esf1, Prpf6, Crhr2, Ptrh1, Rfng, Cdca4, Idnk, Nid1, Kpna6, Slc39a14, Ston2, Caml, Rfx5, Ppp1r10, Narf,
Cdk19, Clpx, Sh3bp1, Ddx21, Ppp2r5b, Nek6, Herc6, Krt7, Ppih, Cask, Coq9, Wasf1, Pold3, Mrps23, Ercc2, Tbx10, Cep126, Sidt2, Mrps28, Cpne9, Des, Ddit4, Baat, Poli, Sec23b,
Ninj1, Eya1, Slc7a7, Jun, Cdc25a, Col18a1, Anxa3, Zrsr2-ps1, Mxd4, Ptpn6, Tnfrsf10b, Slc25a15, Cdh17, Jag2, Gamt, Nars1, Casd1, Serpinh1, Ascc1, Creb3, Smyd3, Jam2, Tlk2, Plxnb1, Syap1,
Stx19, Bcas1, Hivep3, Paxbp1, Pabir2, Gga2, Glrx5, Mybpc2, H2ac8, Mecr, Dctn5, F10, Crygs, St13, Vamp2, Rad54l2, Zkscan14, Zfp706, Or10aa3, Prtg, Lrrc61, Lonrf1, Foxc1, Calm4, Zfp819,
Acsl5, Setd3, Zpbp2, Zfp704, Esr1, Rb1, Tert, Il12b, G0s2, Gm28778, Pced1b, Glmn, Camsap2, Tmed5, Papln, Nrtn, Xdh, Slc52a2, Higd2a, Snx5, Mcm2, Pafah1b2, Ndufa5, Zfp746, Zar1,
Prdm2, Scn2a, Sgms1, Fam120c, Or8b54, Gata2, Zbtb10, Shpk, Parp8, Drd1, Smurf1, Zfp346, Mtmr6, Elk4, Nusap1, Pigc, Khdc4, Zfp451, Mipep, Timp2, Rnf14, Gm20441, Commd1b, Lgals1, Ralgapa2,
Plxna2, Bckdk, Rbm19, Gls2, Sufu, Mmp13, Arpc1b, Nagpa, Abcg1, Cd300lb, Hectd2, Lmbrd2, Faap100, Rhobtb3, Ndufv1, Prss16, Dzank1, Sec63, Mapk1, Pomp, Armcx1, Tm7sf2, Hcls1, Ube4a, Actr8,
Naa20, Ccdc92, Top1mt, Rph3a, Sppl2b, Il11, Cstf3, Zfp174, Serpinb9, Hipk2, Ints1, Npepl1, Lmf1, Slc6a17, Gm17349, Prdm15, Spata17, Plekhd1, Akt1s1, Grik5, H2ac23, Gli3, Klhl11, Farp2, Atp6v0b,
Nampt, Ezr, Bcs1l, Cib2, Prss36, Pes1, Tbc1d22a, Nmb, Mlst8, Tinagl1, Aoc1, Fcgrt, Ints6l, Stk25, Pctp, Nucks1, Arl4d, Ogfrl1, Pxk, E030030I06Rik, Purb, C1qtnf6, Usp9x, Sh3kbp1, Spaca7b,
Rpl11, Fkbp3, Tarbp1, Rps19bp1, Trappc12, Zfp236, Evpl, C1rb, Sirt7, Gng12, Pls1, Rasl10b, Baalc, Nol4, Kcns2, Ahctf1, Slc9d1, Rbp4, Anp32a, Ankfy1, Zfp553, Btla, Rab7, Zfp523, Wdr74,
Ca5b, Afp, Lysmd2, Lrr1, Pglyrp2, Marchf7, Calm5, Hoxa1, Slc35b1, Pter, Pyurf, Wdr54, Pex13, Tent5d, Tspan13, Trim6, Rexo5, Qtman, Tmc8, Cpne1, Brms1, Mpc1, Yjefn3, Mettl16, Lrpprc,
Cdca2, Selenop, Htra2, Ifna14, Gpr137b, Slc16a6, Nab2, Nkap, Acp5, Zfp395, Abhd15, Get1, Ppp1r35, Ankrd16, Sfr1, Rbm48, Zfp386, Mpp2, Atxn7l2, Anks3, Itga9, Tbrg4, Cacna1h, Tgm5, Pex16,
Acot13, Acot4, Dtwd2, Abcc3, Gm11175, Ncoa6, Cep250, Tpp1, Gm28051, Pbld1, Rangrf, Hras, Thop1, Wdr86, Mcee, Ybx2, Ces2c, Zdhhc14, Rbm45, Cntrob, Igkv7-33, Or2y1, Hycc2, Cd99l2, Gid8,
Zfp65, Morn4, Ms4a19, Rundc1, Ndc80, Incenp, Cops5, Alpk3, Emc2, Fmnl2, Ralgds, Abca3, Vrk2, Mlph, Scg3, Zfp287, Rab40b, A1bg, Mthfd1l, Mfn2, Tmem131l, Bdh2, Msc, Pld4, Afap1,
Paqr7, Pygl, Prr5l, Litaf, Dkkl1, Cep19, 4930438A08Rik, Acss3, Gm20503, Helz2, Fbxo9, Lars2, Sypl1, Ifrd1, Tex50, Clca4b, Crip1, Lrrc57, Atp5f1d, Bach1, Lrrc4c, Tdrd5, Natd1, Samd3, Abcb1b,
Grk4, Fastkd1, Rpain, Atf6, Scamp3, Ebag9, Sugct, Lrrc59, Ankrd24, Cacna1i, Rbms3, Ttc41, Srrm1, Haao, Rpp14, Rpl6, Atad3a, Zc3h6, Mims2, Ftcd, Ccna1, Ppm1j, Snx3, Dner, Rsrc2,
Szt2, Bpifb4, Spmip11, Higd1a, Alox12e, Oat, Ccr7, Hspa4, Prrx2, Meis3, Ttc23l, Mgat2, Slc25a30, Hcfc2, Adrm1, Bzw2, Hat1, Espnl, Gm42688, Zfp646, Ctsb, Ccdc174, Tstd2, Coro1a, Oma1,
Samd12, Ssu2, Pxmp2, Chi3l1, Osr1, LTO1, Katnal2, Neurod4, Rbbp5, Zdhhc6, Tmem95, Borcs7, Noc2l, Akap10, Zfp113, Sgpl1, Senp7, Ighv4-1, Ttll11, Trav4-4-dv10, Gbp8, Nptxr, Cyp4f40, Bgn, Mutyh,
Mettl17, Msantd1, Tmem39a, Spata13, Cep295, Inppl1, Ssna1, Glis3, Usf3, Lclat1, Mocos, Epb42, Dipk1a, Gm14418, Copb1, Lpar4, P2ry10, Mtnd6, Slc2a13, Gm5617, Mrps27, Furin, Nkiras2, Edrf1, Bud13,
Zmat4, Map4k5, Sac3d1, Sc5d, Rab3ip, Klhl20, Or2ag2, Gstt1, Nphp1, 4930544D05Rik, Rgs18, Pdlim7, Timp4, Zfp449, Ccdc9b, Stk38l, Tnnc1, Alg1, Gys2, Exosc9, Ido2, Ftsj3, Snx7, Pals2, Il1r2,
Caprin1, Ctsr, Ccer2, Plrg1, C1qa, Pold2, 4933424G06Rik, Eif2b4, Mctp1, Rad9a, Dtx3l, Camk2b, Foxd1, Kif26b, Dgcr2, Eral1, Xpc, Acsl1, Prmt5, Ddo, Ubqln4, Cog5, Vps35l, Fkbp10, Slc17a9,
Inpp4a, Zfp687, Syn3, L3mbtl3, Ccr6, Tspan1, Amfr, Vma22, Nenf, Phf2, Pcyox1l, Gm13547, Zfp420, Pxylp1, Ddx24, Pecam1, Dtl, Hdac8, Asap3, Ppp6c, Lnpk, Abtb1, Ppp2r1b, Cage1, Liat1,
Fxr2, Fbxw10, Cd37, P2ry2, Or5t5, Pls3, Cdc42bpb, Lims1, Taok2, Ppp1r7, Brca1, Kif2a, Alb, Mrpl44, Chga, Spdye4b, Usp16, Klhdc7b, Gtpbp6, Abhd17a, Dusp15, Pola1, Zfp777, Spp1, Or5d36,
Crb3, Smok2a, Zfp345, Tubgcp5, Snap91, Insm1, Snx33, Maskbp3, Btbd16, Trappc2l, Cebpzos, Ppp1cc, Fem1b, Cdh24, Pcdhga4, Zfp623, Mosmo, Megf11, Zfp971, Irs2, Lpar6, Lctl, Slc6a20a, Epc1, Igsf3,
Erlin1, Styxl2, Cnst, Aldh3b3, Rad18, Coq7, Sec24d, Dhcr7, Zfp407, Disc1, Tle2, Rpl37a, Aste1, Plxdc2, Abcc10, Zdhhc7, Wdr25, Tmem45a, Fam220a, Ubiad1, Nfic, S100a9, Rbm46, Glrx2, Mmp19,
Tpm3, Hgfac, Exoc8, Ids, Capn1, Gkn1, Telo2, Tpm4, Pafah2, Mtarc1, Sox12, Gmfg, Zfp36l1, Hemk1, Pikfyve, Fat4, Amigo1, Dpm3, Tas1r1, Rgs10, Piga, Unc5d, Magt1, Tchp, Iqch,
Sdha, Gm266, Ptpdc1, Ppm1h, Cspg4b, Notum, Prss42, Cbln3, Thoc1, Gnpda2, Zc3h4, Pla2g15, Bsn, Zbtb7c, Klhl21, Zfp1006, Lman2, Myo1f, Ptpn1, Sepsecs, Prdm6, Oplah, Sgcd, Wdr4, Atp2a3,
Agbl2, Wnk1, Setd2, Prr29, Slc25a43, Krtcap2, Cc2d2a, Enoph1, 1810010H24Rik, Hoxa7, Larp7, Wdr19, Smg7, Paqr3, B930094E09Rik, Obscn, Aldh1l2, Zfp1005, Polr1g, Abhd5, Hsp90ab1, Gm28038, Hmgn3, Amotl1, Pcdh11x,
Vps16, Klk1b16, Sox18, Gpd1, Tlr13, Col5a2, Ubl4a, Mynn, Rpl23a, Smarcal1, Fcho2, Nudt2, Nat8, Ccdc158, Itga11, Scyl1, Tmem181a, Alkbh2, Fermt3, Tgfbrap1, Gm28539, Rnps1, Cmklr1, Pacsin3, Ttbk2,
Afg3l1, Ccnj, Mgat4b, Zfp263, Cfap210, Parp6, Tsc22d3, Tmem106c, Ankrd48, Golga1, Cfap52, Dnm2, Dlgap4, Tmem232, Tent4a, Nudcd1, Sptlc2, Ldb2, Pggt1b, Jmjd4, Arap3, Tyw1, Parg, Mib1, Ubr3,
Zic4, Mrpl16, Fkbp11, Caskin2, Zfp865, Pcdh15, Aff4, Dmd, Dennd1b, Spry2, Bbs4, Nfu1, Snx10, Adam11, Tbc1d10a, Cmpk2, Slc25a5, Eogt, Cmpk1, Bbs12, Apol6, Zkscan6, Nbr1, Zfp185, 6030469F06Rik,
Ces1f, Glo1, Adarb1, Hddc3, Srpk3, Atf7ip, Rgs9, Plxnd1, Bola1, Rcc1l, Hkdc1, Chd3, Caln1, Fgr, Pdcd2l, Nudt22, Dusp11, Akr1c13, Pcmtd1, Atp2b2, Ccdc177, Rbm42, Mrpl11, Myo15b, Stil,
Mbd6, Tdrp, Hsbp1, Mgrn1, Atrx, Rbm33, Mcu, Omp, Dcun1d2, Pus10, Snrnp35, Usp48, Lilrb4b, Ttc24, Dse, Ece2, Dohh, Rtn3, Kctd17, Tnfsf18, Glg1, Foxo3, Cetn3, Cry2, Oard1,
Mgarp, Usp28, Eps15l1, Phlda2, Or52w1, Mocs3, Pygo2, Bok, Nova1, Alx1, Cert1, Lst1, Npc2, Vegfa, Zfp354c, Sms, Ttc3, Yy2, Elp3, Rin1, Nptx2, Slc16a9, Try4, Fbxl13, Zfp771,
Medag, Hoxa5, Ggact, Dbt, Mturn, Terf2ip, Rif1, Aldh1a3, Mtnr1a, Nek9, Ogn, Stc2, Mrpl17, Ptpa, Wfdc1, Atp5mc3, Thumpd3, D130043K22Rik, Septin4, Kbtbd4, Ola1, Hsph1, Sf3b4, Ncaph2, Eif6,
Sumo3, Cdh10, Use1, Rac2, Pcbp3, Kcnab1, Lamp2, Nomo1, Ing2, Spn, Zfyve19, Zfp280c, Gstp1, Pbxip1, Rhbdd2, Dcaf11, Pum1, Abcd2, Atp6ap2, Disp2, Mrpl47, Ap1ar, Fgd3, Fabp5, Anapc11,
B4galnt3, Slc26a7, Pde4dip, Nod2, Tfb1m, Avl9, Cep95, Mterf4, Mfsd6, Ist1, Elovl4, Hif1an, Plagl2, Rilpl2, Acot12, Rarg, Oxa1l, Rhoj, Pnpla8, Fam219b, Syde2, Dnmt1, Emp2, Fbxo24, Neu2,
AU041133, Lpgat1, Ddb1, Coq2, Aatk, Eef1g, Trappc3, Chrnd, Tmem132c, Bloc1s1, Phldb1, Ccdc22, Ssh1, Cyp27a1, Cd93, Best3, Tmtc2, Rsf1, Wscd1, Zbtb46, Prss40, Mcf2l, Mtarc2, Serpinb5, Piezo1,
Sertad2, Pde6d, Nisch, Galm, Foxj3, Smarca4, Zfp207, Itga6, Gm10840, Ift20, Gprc5a, Extl1, Myl1, Ferry3, Mdh1, Get3, Ints12, Dusp2, Id1, Tmem275, Arfip1, Cspg4, Tmem179b, Med13, Cemip2,
Pik3cg, Psmb2, Kmt2b, Ctsk, Ablim2, Il16, Prmt6, Cd34, Arhgap32, Lrp12, Dnajc5g, Prlr, Ankra2, Plek, Tmx2, Gpr176, Nrp2, Mdm4, Hoatz, Gh, Brinp3, Ino80, Vps33b, Camk4, Nhlrc1,
Ifit3b, Rgs16, Ago3, Pitpnm2, Ccdc90b, Rnf34, Kpna7, Gm14325, Tcf7l2, Eif2s3x, Tmem69, Cilp, Sdhd, Hnrnph2, Dnajc17, Hbq1b, Bcl7a, Jsrp1, Slc1a2, Lpar2, Aasdh, Mcm8, Ccl25, Rplp0, Omd,
Plch2, Npnt, Inpp5e, Adar, Napb, 1700020L13Rik, Ranbp10, Egr1, Trappc3l, Ptgs2, Dock2, Lamp1, Kctd14, Ptpn18, Phxr2, Phyh, Nacad, Pltp, Tspear, Cdkn1b, Cspp1, Wdr36, Iffo1, Ivl, Pcif1,
Gpr12, Atg9b, Ccng2, Pdlim5, Dad1, Ly6c1, Snrpb2, Vps50, Sfmbt1, BB014433, Slc6a12, Sntg1, Ptgfr, Card9, Rere, Armcx4, Asl, Trim17, Tmem138, Bora, Il20rb, Ppia, Hsd17b8, Nol4l, Hsd11b2,
Cux2, Ino80e, Smpdl3b, Odr4, Inhba, Cbx6, Procr, F930015N05Rik, Nim1k, N4bp2l1, Ca13, Zmynd10, Fbxl2, Aqr, Suox, Tbce, Egr3, Git2, Hook2, Ghsr, Zfp605, Rsph10b, Asb6, Prl6a1, Fgf21,
Prex1, Prorp, Capn6, Vma12, Ythdf3, Senp8, Pspc1, Wdfy3, Cat, Lpin2, Mrpl48, Zfp84, Tff1, Alad, Arhgef16, Trim36, Pomk, Wdr76, Zfp458, Or51r1, Add1, Ppcs, Kcnj5, Pan3, Katnbl1,
Gm7489, Cd69, Duoxa2, Dync2li1, Zfp788, Irs1, Ddx49, Eef1akmt4, Med24, Otub1, Htatsf1, Elp5, Tas2r4, Cntrl, Rps6ka1, Slc1a5, Prpsap1, Fbxo36, Aip, Or2q1, Cd300a, Gm20431, Pdp1, Sbno2, Tatdn3,
Dhrs4, Paxx, Atp5mk, Srsf3, Rcn3, Rasgrp3, Slc22a8, Sectm1b, Osbpl7, Pir, Copg2, Trmt2a, Dmap1, Isca1, Zfp644, Acd, Abl2, Pde12, Slc39a6, Phf5a, Uchl5, Hmox2, Rasd2, Tbc1d32, Zfp933,
Ufsp1, Fer1l6, Il18r1, Adamts7, Rwdd4a, Synpo2, Rfxap, Clec5a, Smpd1, Antxr2, Rprd2, Mmp14, Trim47, Tango2, Psmc3ip, Zmym6, Apod, Ywhah, Gpr15lg, Zbtb8os, Wipf2, Adcy9, Hsf5, Cpne8, Lrp10,
Syt14, Acta2, Zfp995, Bop1, Il2ra, Mov10, Tmem8b, Nol12, Mtnd2, Ifi207, Drosha, Ppp1r15a, Shc2, Vps72, Fam131a, Asrgl1, P3h4, Mylk, Kat14, Tfap2b, Pacc1, Sde2, Rab12, Kdm2b, Mex3a,
Cryba4, Tmem106b, Lrrc39, Fam53b, Rdh11, Tsga10ip, Pigw, Kif21b, Exoc1, Wdr5, Ccna2, Fadd, Jak3, Cep290, Tssk4, Itga8, Aurkaip1, Hadhb, Rbm10, Zfp426, Gm10999, Rmdn3, Clec2d, Gramd1b, Mief1,
Tmem192, Mlip, Celf3, Dbf4, Socs2, Ipcef1, Trarg1, Atg7, Zfp148, Atp1a3, Fam163b, Aak1, Idh3a, Tnfrsf1a, Sec13, Yipf5, Spmip6, Kctd3, Slc16a7, Rbp7, Slc25a39, Phf12, Fam72a, Tuba1c, F2rl1,
Gar1, Prkcsh, Edc4, Xrcc6, Dera, C1ql1, Grin2d, Ppfibp2, Phc3, Gm10722, Rbbp4, Marchf6, Dcaf10, Fbxl3, Ccpg1, Ppp1cb, Smim12, Mapk4, Mzt1, Gpr19, Rapsn, Klhl32, Scn10a, Atp6v1e1, Thumpd1,
Psmd2, Gpi1, Il18rap, Dnajb9, Ccdc83, Olfml2a, Mapt, Kctd10, Rpl12, P2ry1, Chchd4, Pml, Cnbp, Gpx1, Actg1, Col9a2, Ncbp2, Taf15, Tbc1d25, Zfp775, Top2b, Tlr6, Zfp90, Peak1, Ccdc192,
Noxa1, Naprt, Kmt2a, Pmpca, Smc2, Rnpep, Garre1, Mbip, Spred1, Evi2a, Cdc50a, Ficd, Dnajc11, Clhc1, Tdrd12, Kxd1, Bptf, Pygo1, Gm10778, Sik1, Gm21985, Gcat, Tgif2, Mapk1ip1, Ampd3,
Ncapg2, M1ap, Kcna3, Susd6, AI987944, Nacc1, Spast, Specc1, Zfp760, Baiap2l1, Tma7, Fgfr2, Prss30, Map3k14, Rnf207, Scamp5, Fam13c, Adck2, Entpd6, Hs3st3a1, Rnf17, Tcf7, Tuba1b, Gpalpp1, Nfatc4,
Krabd3, Prkra, Tph1, Mrgpre, Rgsl1, Mvd, Ccdc148, Hoxd1, Aqp7, Etf1, Srebf1, Fibp, Rwdd2a, Map3k8, Uhmk1, Eif3h, Mta3, Sertad1, Selenom, Cfap126, Cyb5a, Rpl27, Psmd3, Dcp2, Ramp2,
Ptdss1, Slc25a21, Tas2r40, Ssb, Fmr1, Znrf3, Mad2l1, Trappc1, Nup155, Mab21l1, Slc6a9, Dag1, Hck, Ift88, Zswim6, Acte1, As3mt, Retreg3, Tex26, Hspb2, Kin, Morf4l1, Peli3, Aldh7a1, Xpot,
Rbpms, Tmem151b, Or6c211, Map1lc3b, Ift52, Igsf5, Arhgap23, Rps4x, Col24a1, Impa1, Rnf182, Lefty1, Rab27b, Cd2, Tnfaip8l2, Rcan1, Igsf9, Kdm7a, Mff, Lhx3, Btf3l4, Bach2, Rpl26, Ada, Ttll6,
Ccdc187, Septin7, Rhot2, Fut7, Cryzl2, Pik3r5, Gsg1l, Ca7, Aqp11, Swt1, 6820408C15Rik, Parp11, Glt8d2, Adcy10, Tmigd1, Ucma, Erg, Igsf8, Pdlim1, Amd1, Gstm7, Tfr2, Nfe2l2, Rbks, Pik3ap1,
Serbp1, Corin, Rnf115, Nras, Mrpl3, Spata33, Atg101, Map2k1, Usp3, Calhm2, Tmem168, Aldh3b2, Bbs1, Fgf7, Tspan17, Tex29, Agl, Slc25a20, Mmadhc, Slc72a1, Map3k13, Chd1, Erg28, Nadk, Slc17a1,
Top1, Mad2l2, Eif1ad10, Gkap1, Foxn3, Trappc8, Tspyl4, Uso1, Haghl, Clic6, Srsf7, Cep72, L2hgdh, Trrap, Lims2, Taf4b, Top3b, Tmem256, Ubr5, Dnaaf1, Macir, Apc2, Kiaa0895, Aurka, Pdgfra,
Ube2a, Gmnn, Ndufb8, Spag7, Tril, Osbpl2, Pin1, Ndor1, Adgrb2, Clec4e, Arhgap28, Tcp1, Oas3, Psmc4, Lrrc56, Gm10392, Uqcc3, Ccdc62, Nt5dc3, Rabggtb, Mpdz, Myl12b, Nsl1, Rlim, Rnh1,
Krcc1, Echdc2, Sec61g, Lysmd3, Dmac2, Mcur1, Exoc2, Fgfr1op2, Pde4b, Med15, Papolg, Gxylt1, Atp13a2, Mc5r, Tom1l1, Lxn, Nsun5, Nrg4, Mdc1, Ppp1r9b, Prxl2c, Rabggta, Mif4gd, Tle4, Gbp7,
Scn8a, Asic5, Ttbk1, Dhps, Fgf15, Lgalsl, Dhtkd1, Csn2, Trappc2, Slx4, Gcc2, Retn, Rgs21, Mfap4, Lamtor1, Lta4h, Mtrex, Gm10118, Evi5, Il3ra, Nsfl1c, H2bc7, Kctd18, Ints4, Mttp,
Wasl, Tiparp, Lamtor3, Zc3h18, Opa1, Osgepl1, Irx2, Rccd1, Mid1, Arl5b, Foxj2, Esrra, Basp1, Asb13, Nat9, Efr3a, Zfp628, Mrgpra1, Acot8, Rab34, Auts2, Scp2, Snrnp70, Poglut2, Zfp691,
Slc16a13, Ifnar2, Pde6a, Bet1, Iba57, Serpind1, Acat2, Raf1, Zbtb48, Creb3l1, Kcnj2, Lama5, Ap1s3, Cenpo, Cldn15, Mxra7, Lrrn3, Tcta, Bsg, Tmem205, Zfp710, Inhca, Col3a1, Rida, Tulp3,
Rpl41, Gphr, Slc1a3, Gm382, Zfpm2, Gimap9, Tmem129, Prkag1, Trmt5, Tmem116, Gap43, Dpp8, Ipo7, Epdr1, Ephb3, Iglon5, Gsk3b, Ptrhd1, Maea, Rad54b, Slc22a14, Smox, Dnaja4, Nr2f6, Plekhg5,
Pnpla2, Cacna2d4, Kdm4d, Kcnk2, Cngb1, Klhl36, Aven, Paip2b, Taf5l, Pmpcb, Wdsub1, Usp19, Nadsyn1, Fkbp2, Homez, Zfp808, Mbnl3, Tcf25, Cdc42ep2, Ube2d2a, Pdzd8, Nid2, Rnf150, Amigo2, Uox,
Idh1, Nt5m, Flrt3, Ciz1, Cdip1, Ric8b, Stip1, Wdr90, Gm13889, Phf21b, Bltp3a, Stkld1, Dnajc6, Lsm8, Mmp12, Stfa1, Npm1, Zxdc, Hoxa6, Hdac10, Shcbp1, Casp3, Fgfr4, Tbc1d10b, Zfp64,
Tmem125, Disp3, Hdhd3, Zfpm1, Lpcat3, Pex10, Gm20695, Mrtfb, Zfp932, Cnih4, Imp4, Tmco5a, Ajm1, Styxl1, Cenpw, Mrps15, Dvl1, Arhgap10, Atg4c, Tsnaxip1, Atp6v1g2, Prepl, Carf, Tiprl, Zbtb34,
Tubb6, Ddx52, Fkbp1a, Polq, Dis3l, Dhfr, Fbxw5, Klrc3, Map4k3, Klhl42, Cnot3, Jag1, Rufy1, Myc, Hsdl2, Ppwd1, Krt81, Snap23, Tfcp2l1, Htr2b, Mospd1, Ifit1, Fscn3, Ffar4, Gm14410,
Ppif, Hic1, Tspo, Camk2a, Btaf1, Pigl, Arhgef19, Fam178b, Htr1a, Dab2, Vps29, Plk5, Zfp93, Rab35, Nav1, Capza1, Mob3c, Slc45a3, Tmed8, Nfkbid, Serinc5, Elp6, Mucl3, Btbd2, Hmgn2,
Srsf4, Atxn3, Tmed7, Rimkla, Ndrg2, Ehmt1, Kcnd1, Gria3, Gm26938, Nme4, Ankrd37, Tcam1, Parvb, Pcnp, Hs1bp3, Il10, Pcgf3, Ncoa2, Srd5a1, Serinc2, Mettl9, Plekhg4, Mmaa, Mpzl2, Lrrc51,
Gtf2a1, Setd5, Kars1, Klhl9, Rpgr, Sirt3, Tmem175, Prps1l1, Trbj1-1, Slc30a7, G2e3, Siah1a, Mief2, Cby1, Arhgap11a, Lrrc75a, Slc35f5, Rmdn2, Zc4h2, Coq10b, Galk1, Serping1, Ddx39b, Ogt, Arhgdib,
Eif3m, Gm9776, Tia1, Lhfpl5, Naglu, Aasdhppt, Sptbn4, Dnajb5, Tmem63b, Tceanc, Uba6, Nnmt, Mrpl24, Sox11, Adam28, Ssx2ip, Ift70a2, Traj23, Nup35, Trmt61a, Icmt, Map4, Gata6, Dynll2, Arhgap1,
Slc25a17, Npas2, Nudt19, Apbb1, Zfp108, Zfp13, Tspoap1, Rpl10a, Btf3, Polr3h, Gpsm1, Map2k6, Lmnb2, Taf7l2, Lbhd1, Rab2a, Tmc6, Fahd2a, Ibsp, Ifne, Spata20, Efna2, Sgtb, Grifin, Dlx4,
Lrp4, Slc50a1, Arsa, Slc25a19, Klhl18, Trim15, Pfn1, Cic, Tinf2, Zfp800, Galnt17, Ankmy1, St8sia6, Lcmt1, Ube2s, Sh3glb2, Pabpn1, Gapt, Grk3, Wdr1, Gm10642, Dennd4a, Rad1, Isca2, Rhbdl3,
Zfp472, Zfhx3, Tnfsf10, Trim37, Nmnat2, Brcc3, Zfp105, Slc5a5, Etv5, Tom1l2, Frmd8, Mroh1, Gipc1, Bglap3, Tha1, Thoc2l, Slc35e1, Plekha4, Atg13, Urgcp, Gldn, Zfc3h1, Tmem182, Cdkl4, Csnk1d,
Nob1, Parpbp, Vav1, Myadml2, Emilin2, H6pd, Fdps, Cited4, Marchf5, Zhx1, Ech1, Sh3gl3, Gon7, Arhgdia, Tut7, Vps54, Hoxb2, Niban1, Eda2r, Tmem101, Mydgf, Stx1a, Nin, Man1b1, Nae1,
Mpp3, Trmt44, Mims1, Map3k2, Plcb2, Endou, Tmcc2, Atp10b, Pgrmc1, Pex6, Cd200r1, Rps6kc1, Gfra2, Osm, Pdzrn3, Tmem245, Tspan14, Lmbr1, Caap1, Noa1, Map7d1, Spryd7, Vsir, Tspan12, Zbtb7a,
Rps6ka2, Fscn1, Xrcc2, Pcdh18, Rbm15b, Rps15, H2-Q10, Zc3h14, Spire2, Yipf2, Tmod4, Actl6b, Ears2, Sema5a, Dnajc14, Brwd1, Lipe, Chac1, Fsd1l, Trem1, Drc1, Ascc3, Nrxn1, Faim, Magi3,
Ampd2, Tsn, Mrpl20, Lmo1, Nup153, Pals1, Prpf18, Hey2, Plaat3, Prr12, Baiap3, Dhrs11, Dok1, Gm42791, Fgfr3, Mfsd12, Exo1, Map3k7cl, Mtmr1, Senp5, Slc25a4, Cntnap1, Spg21, Col5a1, Gja5,
Uqcc1, Cep89, Pigm, Prickle4, Rfwd3, Gemin7, Ptk2, Nap1l1, Arpc3, Sorl1, Zfp106, Polr2k, Sf1, 2610008E11Rik, Nkrf, Rab11fip4, Dnajc9, Cbr2, Pex11a, Fap, Grtp1, Trappc6b, Zbtb2, Ush1c, Ssu72,
Mkrn3, Gng7, Amdhd1, Dnm3, Wdr33, Slc7a1, Ube2b, Or8u8, Cfl2, Atxn10, Drc2, Hapln1, Tmem260, Nup50l, Bcap31, Cdh22, Pip4p1, Tmem266, Ipo8, Tmem200a, Asb8, Ube2e3, Pcnx2, Rap2a, Zfp292,
Ash2l, Zfp688, Vamp1, Or4c3, Cand1, Srrm2, Fam114a2, Kcnn3, Map3k10, Atm, Derl2, Lgi1, Eln, Rgs19, Adora1, Wdr93, Copa, Plaur, Rps6ka5, Traf6, Rcbtb1, Triap1, Ubash3a, Cercam, Mogat1,
Tdrkh, Plekhg3, Matr3, Etfbkmt, Flot1, Kcnc1, Ogfod3, Tcf23, Alox5, Ccnb2, Foxo4, Arhgap22, Blmh, Lrrn4cl, Polrmt, Slc2a5, Rpe, B4galt1, Prss27, Dap, Polg2, Polr2l, Ptp4a1, Serpinb6b, Igf2r,
Ier5l, Lrrc3c, Eaf2, Ptch2, Lpp, Adra1b, Tent5b, Cdc37l1, Gm20708, Atf7ip2, Spaca3, Sema6c, Kiss1r, Adamtsl4, Slc39a11, Dnase1l2, Enpep, Ephx1, Ubp1, Kcp, Fam161b, Usp20, Slc6a6, Ankrd1, Tlcd2,
Bcl10, Lars1, Nudt14, Hsd3b2, Bcl9, Nono, Ythdf1, Ttc38, Macf1, Eef1d, Bbox1, Clcc1, Clcn3, Hadh, H2ac13, P4htm, Nfat5, Ins2, Rbak, Ofcc1, Gm10447, Rbm43, Rbms2, Abhd16a, Slc13a4,
Drc4, Sdc4, Snrpa1, Gm10718, Slc14a1, Map7d2, Mtmr11, Agfg1, Cmtm7, Slc49a3, Hlcs, B4galnt4, Unc79, Mx2, Arid3c, Zfp39, Cttn, Stau1, Nol7, Mycbp2, Gtf2h2, Synpo2l, Ift46, Slc16a10, Dppa3,
Zfp516, Tfam, Tex30, Utp23, Scrn3, Tamm41, Ppm1d, Psme4, Dusp4, Slc6a8, Espn, Ncapg, Ulbp1, Gpr183, Smg9, Rnd1, Znrd2, Timm44, Agt, Arl6ip5, Trappc11, Ints3, Nipsnap3b, Micall2, Fancl,
Aspscr1, Kif20b, Ldlrad3, Oas1c, Nudt16, Trbv31, Cdc16, Mrps7, Marchf2, Enc1, Mrps9, Gpc2, Brd2, Mbp, B4galt6, Cyb5r4, Ccdc42, Ino80c, Ndufb10, Alkbh4, Egf, Htra3, Zfp51, Mpp7, Kdm4a,
Cnot4, Nrde2, Atp8b3, Gm17728, Scfd2, Hsd17b11, Or10ag57, Mmp2, Ccdc149, Dido1, Smurf2, Kiz, Pcbp1, 2510039O18Rik, Pam16, Tab2, 4930407I10Rik, Tepsin, Dnm1, Trim32, Or10aa1, Ing1, 4930523C07Rik, Wdr62, Hoxb9,
Mvb12b, Runx3, Stard5, Scgb1a1, Tnfrsf1b, Syne3, Creg1, Cp, Meaf6, Ep400, Fam89b, Sec31b, Rbm20, Sec61bl, Atad2b, Awat2, Misp, Traf5, Gpr35, Parn, Sec31a, Smim8, Zfp180, Cep170, Stambpl1,
Cd248, Mterf1b, Dmxl2, Utp18, Fars2, Msrb2, Hnrnpk, Zfp9, Lonrf2, Errfi1, Tmem218, Ifi30, Igsf10, Snap47, Serpina1f, Cux1, Adgrg2, Numbl, Cwc15, Pfkfb2, Dcaf5, Epsti1, Hspa14, Tfrc, Kansl2,
Akirin1, Elk3, Samhd1, Pfn3, Foxf2, Cox7b, Dact3, Suz12, Col4a4, Cfap221, Ccdc112, Nrbp1, Vwf, Cgref1, Prl8a6, Mtmr3, Timm10, Vwa3a, Clcf1, Cplx3, Tars1, Dpm1, Mettl21a, Rassf6, Med6,
Zbtb7b, Pank4, Son, Dnmt3a, Iqck, Wdr83, Barhl1, Bud23, Gla, Slc35g1, Pin4, Tada1, Mlf1, Dnajc13, Zfp37, Aqp8, Piezo2, Cog6, Slc39a7, H3c1, Mxd1, Zfp568, Pnpla6, Pld2, Abcd3,
Coa3, Slc7a3, Slc9a9, Pura, Tyms, Pef1, Hnrnpa0, Asphd1, Nme6, Insig2, Ifitm5, Zfp213, Mis18bp1, Cast, Gas6, Spns1, Pik3c3, Arl8a, Scrt1, Vash2, Kdm5a, Ncbp1, Gm16181, Rai14, Tnfsf14,
Duoxa1, Sos2, Surf1, Zfp606, Abcf2, Gnao1, Notch4, Prrx1, Tbkbp1, Pim3, Med20, Zfp281, Cep63, Dync1h1, Dyrk2, Dctd, Pde4c, Dlx3, Fosb, Csnk2a1, Gzmk, Sp6, Ubr1, Garem1, Sh2b1,
Shtn1, Mau2, Lamp5, Ifi47, Vgll1, Slc43a2, Pknox1, Pax6, Naa11, Ccdc32, Cox17, Zfp790, Per1, Lsm11, Fam91a1, Als2cl, Tlcd4, Dgkq, Memo1, Sfxn4, Med28, Psph, Lama1, Birc2, Gm3468,
Wdr55, Pdia4, Slc36a4, Rlbp1, Fv1, Cox4i1, Ubl7, Acot7, Reep2, Batf, Col8a2, Eva1a, Sdr16c5, Prdm1, Gm3336, Bspry, Wdr46, Siglec15, Marchf3, Or8b37, B3galt4, Tmem40, Bag5, Intu, Gm10401,
Muc2, Rpl22, Vps37c, Eya2, Efemp2, A630001G21Rik, Fgd5, Zscan12, Kctd19, Scyl2, Ganc, Zfp128, Sf3a2, Orc5, Fkbp14, Abca4, Dmtf1, 4930535I16Rik, Hrh3, Dph1, Bcr, Plpp7, Smoc2, C1qtnf5, Nosip,
Bicd1, Paox, Krt86, Tdp2, Slx1b, Cflar, C1qtnf1, Pdzrn4, Slc12a9, Aamp, Scgn, Faxc, Wwox, Aldh5a1, Urb2, Ror1, Gjd4, Alpl, Rac3, Arl2, Cd3g, Hvcn1, Mmachc, Kcnk3, Trpc6,
Pcolce, Ccdc69, Adgre5, Rhbdf2, Sdc2, Vps26a, Pcbp2, Ctcf, Scg2, Myl6, Kctd6, Gdf10, Wdr31, Chadl, Atp6v1c2, Haspin, Pycr3, Supv3l1, Ano7, Tmem108, Lamc1, Nppb, Ctbp1, Arhgap35, Stk11,
Ttc1, Sh3rf3, Pabpc1, Gab2, Rars2, Rnf138, Otor, Vipr2, Rpl7, P4ha1, Zfp638, Gtf3c6, Tle3, Cog2, Plec, Pnn, Hsd3b4, Hcar2, Pomt1, Lmbrd1, H1f10, Chchd2l2, Fam234a, Hipk4, Garin1a,
Trmt10a, Tk2, Mindy4, Wfdc10, Nabp2, Ndufs7, Tab3, Clptm1l, Dis3, Snf8, Itfg1, Plg, Hdhd5, Stx3, Tmem9, S100a1, Nans, Zfp248, Rrp9, Ctla4, Egln1, Oaz2, Fut8, Kctd2, Dgcr8,
Prmt3, Mogs, Fbxl19, F13a1, Dnaja2, Col8a1, Kcnq5, Nt5c2, Tmem263, Fgd4, Syt2, Dhrs13, Cinp, Adgrb1, Tspan33, Clstn3, Otos, Pkn2, Aifm1, Nek7, Ptpn21, Hagh, Acot2, Mrpl54, Ebna1bp2,
Glyr1, Slc38a2, Rnf157, Cd33, Phtf2, Tceanc2, Ppp1r12a, Ldhal6b, Tns4, Golga4, Tomm6, Pias3, Olfm1, Celf5, Rgma, Ltbp4, Tmem64, Mroh4, Camk2g, Stat3, Tcea2, Dnajc24, Ifi44, Nudt5, B4galt7,
Prkab1, Antxrl, Gpatch2, Paqr5, Cenpt, Ptgds, Appl2, Kif3b, Pard6g, Folr1, Ccdc12, Psip1, Tent4b, Dgkg, Isg15, Ccdc71, Rpn2, Tmem106a, Ankrd29, Sec11a, Slc36a1, Pacrg, Antkmt, Adamts2, Nop16,
Nxf1, Rgl3, Spin4, Gmppa, Dusp5, B4galt2, Lrrc1, Eif2ak4, Sdr42e1, Lrriq4, Gsg1, Pla1a, Anxa8, Drc3, Mboat2, Mcm3, Ighj2, Ltv1, Cog1, Elovl1, Ddx18, Psmc3, Ttc9b, Mtnap1, Gart,
Tigd5, Ctnnal1, Kcnip3, Zfp74, Neil3, Primpol, Pi4k2b, Taok1, Ripk2, Opn1sw, Rpl8, Mucl1, Lpin3, Pcgf6, Resf1, Myg1, Pdzd2, Arhgef4, Psmb6, Selenbp1, Or5b123, Ak7, Bloc1s5, Rimklb, Kifap3,
Ccdc122, Zfp46, Kras, Anapc2, Cyb5d2, Ovol2, Defb42, Rpl29, Ercc1, Dcxr, Senp2, Zfp874a, Mrpl41, Cimap1d, Akr1b10, Gtpbp4, Rbpj, Wdr45, Krt83, Zfp618, Cabyr, Mmp16, Bcl2l2, Scaf11, Tomm40,
Mettl5, Rrm2b, Braf, Prrg4, Peds1, Polr3gl, Tomm20, Trappc10, Fbxw4, Eef2k, Pfdn4, Eif2a, Fbln5, Cxcl12, Ppan, Sf3b3, Krt9, Adprs, Tmcc1, Serpinb3a, Mtmr2, Tafa2, Uqcrc2, Sipa1, Lrwd1,
Rps6ka3, Rnf5, Utp14b, D17H6S53E, Fastkd5, Moxd1, Cyp4f17, Nfs1, Hgf, Kpna3, Cisd1, Pgbd1, Gtf3c2, Arl16, Irag1, Zfp408, Lgals3, 9430097D07Rik, Phlpp1, Rab13, Entpd2, Pasd1, St18, Zfp629, Gm49948,
Pipox, Myo1e, Mrps33, A430033K04Rik, Apold1, Calb1, Myh8, Ttc36, Skap2, C8g, Nucleolin, Zfp637, Gm16253, Cdk2ap1, Dedd2, Yeats4, Sp4, Dock7, Nprl2, Gpr18, Gfod2, A930033H14Rik, Gm20715, Aagab, Fam114a1,
Nbn, Plcxd2, Atp11c, Celf2, Nlrc4, Nfia, Dna2, Lypla2, St3gal4, Akap1, Ttc28, Gmip, Csf2, Caprin2, Zfp622, Kdm1b, Cygb, Cys1, Aebp2, Galnt18, Pxn, Gzmc, Grpel2, Hoxa2, Rinl,
Zbtb24, Sgcb, Ugp2, Mlh3, Gm10961, Fgb, Gosr1, Cox4i2, Prok2, Smpd3, Nr1h2, Col7a1, Rdh10, Gpx8, Spz1, C1qbp, Fxyd3, Gtf2h1, Zc3h7a, Xylt2, 4930503B20Rik, Slc8a3, Aurkb, Uhrf1, Hic2,
St3gal6, Ldb1, Glrb, Qrfpr, Eif4g2, Trav17, Apln, Erbb2, Hoxc13, Rmi1, Tmem198, Trib2, Id3, Dok7, Aoc3, Asap1, Penk, Aldh3b1, Cd55, Camp, Sh3yl1, P4ha2, Adamts14, Poglut1, Gdpd1,
Popdc2, Tcaf2, Cnmd, Atrn, Tmt1a2, Lsm6, Dvl2, Spry4, Hgsnat, Gad2, Wrn, Hnrnph1, Slc25a14, Ankrd54, Sult6b1, Usb1, Nsmf, Rrp7a, Cul2, Snx15, Vpreb1a, Cep170b, Smad6, Tmem216, Ube2q2,
Matn4, Glipr2, Rhoa, Kat2a, 4930519G04Rik, Cdr2l, Gm26620, Cln8, Shc1, Yaf2, Nav3, Cyb5rl, Trpm3, Trnt1, Trub2, Dnaaf5, Mdh2, Adamts5, Depdc1a, Kcnq3, Ccdc80, Tbc1d13, Gtf2e2, Hnrnpa2b1, Slc29a3,
Slc2a6, Fiz1, Ubap1, Slco1a5, Perm1, Erln, Rad17, Gprasp1, Slc38a10, Snta1, Selenow, Arhgap8, Pfn2, B3galnt1, Chek1, Cnnm2, Taf1, Fam133b, Azi2, Mrps26, Gak, S100a14, Insr, Plekha1, Map4k2,
Pdk3, Synpo, Dcun1d4, Dcun1d5, Cxcl9, Sema6a, Cherp, Ccdc141, Mmgt2, Cd320, Vdac1, Six1, Gpkow, Dusp28, Mei4, Zfp354a, Stk31, Inip, Snrpg, Ppip5k1, Usp27x, Trim80, H2bc12, Tppp, Pus1,
Gm17720, Dcp1b, Blvrb, Arhgap30, Xkr8, Tfe3, Cwc22, Aldh2, Lipk, Ckap5, Ndufc2, Lmo3, Plekhb2, Slit3, Layn, Thada, Dhx16, Acr, Ca1, Aadat, Uqcrfs1, Akr1e1, Birc5, Mpp1, Atp2b1,
Brwd3, Prdx2, Rfesd, Pfkl, Sacs, Dmac1, Foxa3, Tbxas1, Ap1m2, Prelid1, Dnajb14, Casp8, Setd1b, Sgf29, Mei1, Ddb2, Fubp3, Golga3, Smyd4, Itpripl2, Atic, Odf2, Mob1b, Mettl21e, Cdkn2d,
Cxcl13, Ankrd39, Prdm11, Gm5447, 2810021J22Rik, Nxn, Taf11, Dglucy, Fam181a, 1810062G17Rik, Rilpl1, Hdac7, Nuggc, Npy1r, Cd274, Zfp58, Zfp1, Zscan29, Cntnap5a, Bricd5, Chmp1a, Gpr39, Chst11, Oog3, Cotl1,
9130230L23Rik, Il15ra, Fth1, Copz2, Serpinf1, Epb41l5, Ppp2r3a, Habp2, Ppp2r5a, Atl1, Pnrc1, Cryzl1, Smc4, Hunk, Gls, Abcc5, Ankrd17, Mfge8, Sarm1, Zfp276, Sash1, Ipo13, Igsf9b, Adcyap1r1, Cimap2,
Crlf1, Flad1, Atad5, Tshz2, Cep76, Ankrd68, Taf6l, Adnp2, Epn2, Cep57l1, Cse1l, Apobec3, Armcx3, Ccnt2, Pdcd4, Aldh1l1, Miip, Foxn2, Tomm5, Or5b95, Sst, D630045J12Rik, 4833439L19Rik, Tbc1d23, Wee1,
Tmem270, Pnkd, Bmi1, Gja4, Mesd, Ubox5, Calml3, Sobp, Pitpnc1, Senp1, Sbk1, Or9s14, Tlx2, Ypel5, Cd163, F11, Galnt1, Nsmce1, Amtn, Snap29, Mrps21, Tnfsfm13, 2010315B03Rik, Crk, St8sia1,
Edn3, Phf6, Psmg3, P4ha3, Plekhf1, Senp3, Pds5a, Aph1a, Cblb, Ifi203, Tax1bp1, Api5, Golga2, Gclc, Cd47, Zfp383, Trabd2b, Ddx11, Hoxc6, Fign, Rarb
